Gene list: GOBP_AXON_EXTENSION_INVOLVED_IN_AXON_GUIDANCE
Species: Homo sapiens
Database: MSigDB 2026.2.Hs, GO biological process
Description: axon extension involved in axon guidance
Exact source: GO:0048846

Members (16):
- ALCAM (activated leukocyte cell adhesion molecule)
- BMPR2 (bone morphogenetic protein receptor type 2)
- CXCL12 (C-X-C motif chemokine ligand 12)
- DSCAM (DS cell adhesion molecule)
- MEGF8 (multiple EGF like domains 8)
- NRP1 (neuropilin 1)
- NRP2 (neuropilin 2)
- PLXNA3 (plexin A3)
- PLXNA4 (plexin A4)
- SEMA3A (semaphorin 3A)
- SEMA3F (semaphorin 3F)
- SEMA5A (semaphorin 5A)
- SLIT1 (slit guidance ligand 1)
- SLIT2 (slit guidance ligand 2)
- SLIT3 (slit guidance ligand 3)
- VEGFA (vascular endothelial growth factor A)
